# NITROXOLINE

Organism: Homo sapiens
Source: Probes & Drugs

Targets (35):
- ADRA2B (adrenoceptor alpha 2B): biochemical pActivity 5.06
- ADRA2C (adrenoceptor alpha 2C): biochemical pActivity 5.15
- ALDH1A1 (aldehyde dehydrogenase 1 family member A1): biochemical pActivity 4.4
- ALOX12 (arachidonate 12-lipoxygenase, 12S type): biochemical pActivity 4.5
- BLANDM-1: biochemical pActivity 6.12
- BRD4 (bromodomain containing 4): biochemical pActivity 6.01; cellular pActivity 6.01
- CASP6 (caspase 6): biochemical pActivity 4.83
- CAWG_05553: cellular pActivity 6.17
- CHRM1 (cholinergic receptor muscarinic 1): biochemical pActivity 5.07
- CHRM3 (cholinergic receptor muscarinic 3): biochemical pActivity 5.12
- COMT (catechol-O-methyltransferase): biochemical pActivity 4.7
- CTH (cystathionine gamma-lyase): biochemical pActivity 5.1
- CTSB (cathepsin B): biochemical pActivity 4.4
- DNAB: biochemical pActivity 5.09
- DRD2 (dopamine receptor D2): biochemical pActivity 5.19
- DRD3 (dopamine receptor D3): biochemical pActivity 4.96
- FBXO3 (F-box protein 3): biochemical pActivity 4.7
- HRH1 (histamine receptor H1): biochemical pActivity 5.31
- HSP90AA1 (heat shock protein 90 alpha family class A member 1): biochemical pActivity 6.0
- HTR2C (5-hydroxytryptamine receptor 2C): biochemical pActivity 5.26
- HTR3A (5-hydroxytryptamine receptor 3A): biochemical pActivity 5.18
- HTT (huntingtin): biochemical pActivity 5.05
- KCNH2 (potassium voltage-gated channel subfamily H member 2): biochemical pActivity 4.55
- KDM4E (lysine demethylase 4E): biochemical pActivity 5.55
- LMNA (lamin A/C): biochemical pActivity 6.05
- MAPT (microtubule associated protein tau): biochemical pActivity 5.05
- METAP2 (methionyl aminopeptidase 2): inhibitor; biochemical pActivity 7.26; cellular pActivity 7.26
- OPRD1 (opioid receptor delta 1): biochemical pActivity 5.24
- OPRK1 (opioid receptor kappa 1): biochemical pActivity 5.03
- PDE4D (phosphodiesterase 4D): biochemical pActivity 5.5
- PF3D7_1443900: biochemical pActivity 5.78
- PTGS2 (prostaglandin-endoperoxide synthase 2): biochemical pActivity 6.0
- RAD51 (RAD51 recombinase): biochemical pActivity 4.84
- RORC (RAR related orphan receptor C): biochemical pActivity 6.3
- TGR: biochemical pActivity 5.4
